# regulation of small GTPase mediated signal transduction

Organism: Xenopus tropicalis
Source: Gene Ontology annotations
Aspect: biological process
Evidence codes: IBA biological aspect of ancestor; IEA electronic annotation

Any process that modulates the frequency, rate or extent of small GTPase mediated signal transduction.

Genes annotated directly: acts upstream of or within, IEA (23):
sipa1, gmip, sipa1l2, arhgap20, arhgef10, ralgapa2, LOC116412125, cacna1d, chn1, sipa1l1, arhgap25, arhgap22, arhgap45, arhgap29, tsc2, arhgap24, chn2, rap1gap2, ralgapa1, garnl3, sipa1l3, arhgef10l, ralgapb

Genes annotated directly: involved in, IBA (4):
- arhgap18 (Rho GTPase activating protein 18)
- arhgap40 (Rho GTPase activating protein 40)
- arhgap28 (Rho GTPase activating protein 28)
- arhgap19 (Rho GTPase activating protein 19)

Further genes annotated to more specific terms (84):
psd, stard8, itsn2, git2, syde2, spry2, greb1, lztr1, cdc42se1, pik3cg, spry1, dock9, dock11, tnfaip1, tagap, LOC100490096, arhgef3, tns3, dennd4c, gbf1, arhgef2, psd3, eps8l3, rasa2, stambp,
arhgap17, syngap1, fbxo8, flcn, arfgef2, spry4, iqsec2, rasip1, cyth4, rasa4, akap13, cdc42se2, cadm4, dock10, dennd4b, stard13, ralgps1, git1, abra, kbtbd7, psd4, dennd4a, dock8, itsn1, net1,
arfgef3, arhgap44, madd, kctd10, arhgef28, cyth3, eps8l2, ccdc125, arhgef16, rasa3, dock6, arhgef3.2, eps8, whr1, rabl3, LOC100490228, arfgef1, LOC116407984, cdc42se2l, eps8l1, spry3, dlc1, cul3, f2rl1, dock7,
iqsec3, iqsec1, cyth1, sh3bp1, arhgap20b, rasal1, arhgef18, arfgap1, cyth2

Identifier: GO:0051056
Synonyms: regulation of small GTPase-mediated signal transduction
Parent terms: is a regulation of intracellular signal transduction
Regulates: regulates small GTPase-mediated signal transduction
Child terms with annotated genes: regulation of ARF protein signal transduction (18); regulation of Rab protein signal transduction (4); regulation of Ral protein signal transduction (2); regulation of Rac protein signal transduction (8); regulation of Rho protein signal transduction (40); regulation of Ras protein signal transduction (15); positive regulation of small GTPase mediated signal transduction (13); negative regulation of small GTPase mediated signal transduction (26)
